Transcription factor: EHF (ETS homologous factor)
Species: Homo sapiens
Database: ChEA3 tissue library, breast
Content: genes co-expressed with the factor in samples of this tissue

Co-expressed genes (300):
FBXO3, CAPRIN1, STRN, TRIM44, CTNND1, RAG1, HIPK3, PSME4, IGHVII-44-2, RP11-536P16.4, CTD-2015B23.2, PDIA3, CD44, HPRT1P1, CLDN8, HSP90B1, PDHX, COX7B2, ABCB10P4, LVRN, CD59, DLG1, RNASEH1P1, OAT, TTC9,
CD2AP, DPRX, ZBTB44, CAT, RP11-114H23.3, GTSF1, PROM1, RP11-420O16.2, CCNB3, DPPA2, OSBP, IGHVIII-38-1, RHOT1, COPB1, GABRP, MYO5B, STX19, IPO8, MFN1, RP11-350D17.3, NDRG2, ATP13A3, KRT23, IGHV3-42, PPP1CB,
MED21, ZNF280A, CCL28, PADI2, RP11-697E23.1, IPMK, TRIM2, KIT, OR7E156P, UGT1A10, SORBS2, TMEM123, SWAP70, AC126365.1, RNF144B, NAA11, UBE3A, RP11-32B5.2, CD46, HSD17B12, TACSTD2, RCAN1, ABCB10P3, MFSD6, PRKCI,
RP11-467L19.6, ZDHHC13, SESTD1, SOHLH2, ZNF204P, AK4, TFCP2L1, MAGEA9, CUL5, CCDC6, USP54, RP11-244B22.7, FAM3C, ZFP91, ZNF518B, CXADR, GMDS, RP1-97D16.1, SLC5A1, SLC34A2, RPS6KC1, ELF5, PFKFB2, PTPN20CP, SERTAD4,
MPZL1, ETV6, QSER1, PRKRA, PPP4R3C, SQSTM1P1, COBL, PPP4R4, PIK3C2A, NCKAP1, ZNF132, NIPSNAP2, NBEAP1, NFIB, SQOR, RASAL2, HADH, TC2N, FRG1FP, MTUS1, IGHV7-40, CXCL16, LRP6, TRPS1, TMPRSS11E,
RYK, PCDHB6, TMED2, FXR1, ARHGEF37, DDX53, GRAMD2B, CEACAM1, ITCH, KIAA1671, SLC28A3, DLAT, NLRP2, BBOX1, CTC-325H20.7, USP28, WFDC2, LRRN1, SINHCAF, APIP, SUDS3, NEURL3, EPRS1, CACUL1, TRAM1L1,
SOX9, CLDN11, FAM13A, RBBP9, API5, CLIP4, PLS1, ZNF608, TOMM20, TAX1BP1, TBL1XR1, NLGN4X, KLK10, SOSTDC1, PPP1CC, CRYBG3, CFTR, TRAF6, CYB5R2, CHORDC1, ALDH1A3, SDHD, TMX2, GCNT2, SH3RF2,
CNTN5, MGP, NIPA1, YOD1, SPANXD, UPK1B, ZBTB41, OPA1, PRKD3, CLMN, SH3RF1, SOWAHB, OR8G5, RP11-65B7.2, GNB4, ITGB8, ACTL6A, OSTN, DENND11, CLDN12, KDM1B, CREG1, HOMER2P1, RCAN3, ZDHHC5,
RP1-172H20.4, TRAPPC11, PRRG4, FAM20B, NTRK2, BMAL2, FPGT, ARL6, CEP57, CTDSPL2, RP11-123J14.4, PKN2, ANKRD17, KRT33A, PACSIN2, SHROOM3, AL109923.1, DSG2, ANKRD22, FBXO28, HIBADH, NSUN7, SNX19, BACE2, NKX1-2,
DDIT4L, NCOA7, MAPK13, KLK7, NCAPD3, WDR26, FOXQ1, NFE2L2, TMEM87A, ARFGEF1, RP11-810K23.9, RP11-124G5.1, LRRC8B, LOXL4, HEATR5B, KIF1B, SNX18, PIGR, MAML2, MAP9, ARHGAP32, RNF152, NIPAL3, GRHL1, TAB3,
WEE1, OR2C3, ST13, PPP2R1B, CDKL2, CEP70, PADI3, CCSAP, NANOS1, EDN1, IARS2, AFDN, NCMAP, RP11-219A15.1, SUZ12, ST6GALNAC5, FAR1, AC019185.2, RTN3, EFR3A, EFCAB14, RSL24D1P6, ST14, RP11-258C19.4, SLC18B1,
PLA2R1, SPINK5, RPTN, RNMT, CHP1, TLR1, MSANTD4, RP11-680E19.2, CLDN10, FOXI1, MMP7, CLP1, IRX1, ANO5, VPS26B, SUMO1P1, IL34, FNDC3B, ZNF35, DDX43P1, KDELR2, BLOC1S5-TXNDC5, CYP7B1, MARK1, MMUT
